Organism: Homo sapiens
Source: miEAA, miRTarBase mature

microRNAs (130):
- hsa-miR-1236-3p
- hsa-miR-1285-3p
- hsa-miR-1307-3p
- hsa-miR-1343-3p
- hsa-miR-138-2-3p
- hsa-miR-150-5p
- hsa-miR-181a-2-3p
- hsa-miR-193b-5p
- hsa-miR-1972
- hsa-miR-1976
- hsa-miR-214-5p
- hsa-miR-2355-5p
- hsa-miR-23a-5p
- hsa-miR-23b-5p
- hsa-miR-24-3p
- hsa-miR-2681-5p
- hsa-miR-26b-3p
- hsa-miR-3065-3p
- hsa-miR-3065-5p
- hsa-miR-3122
- hsa-miR-3182
- hsa-miR-3187-5p
- hsa-miR-34b-3p
- hsa-miR-3609
- hsa-miR-3613-3p
- hsa-miR-3692-3p
- hsa-miR-371a-5p
- hsa-miR-371b-5p
- hsa-miR-372-5p
- hsa-miR-373-5p
- hsa-miR-382-3p
- hsa-miR-383-3p
- hsa-miR-3913-5p
- hsa-miR-411-5p
- hsa-miR-421
- hsa-miR-4279
- hsa-miR-4284
- hsa-miR-4287
- hsa-miR-4427
- hsa-miR-4436b-5p
- hsa-miR-4469
- hsa-miR-4474-3p
- hsa-miR-450a-1-3p
- hsa-miR-4632-3p
- hsa-miR-4633-5p
- hsa-miR-4638-5p
- hsa-miR-4639-3p
- hsa-miR-4668-5p
- hsa-miR-4680-3p
- hsa-miR-4685-3p
- hsa-miR-4690-5p
- hsa-miR-4713-5p
- hsa-miR-4714-3p
- hsa-miR-4722-3p
- hsa-miR-4738-3p
- hsa-miR-4747-5p
- hsa-miR-4755-3p
- hsa-miR-4762-5p
- hsa-miR-4772-3p
- hsa-miR-4796-3p
- hsa-miR-498-5p
- hsa-miR-5001-3p
- hsa-miR-5009-3p
- hsa-miR-505-3p
- hsa-miR-510-3p
- hsa-miR-512-3p
- hsa-miR-513c-5p
- hsa-miR-514b-5p
- hsa-miR-5187-3p
- hsa-miR-5189-5p
- hsa-miR-5196-5p
- hsa-miR-520d-5p
- hsa-miR-524-5p
- hsa-miR-532-5p
- hsa-miR-548a-3p
- hsa-miR-548ae-3p
- hsa-miR-548ah-3p
- hsa-miR-548ah-5p
- hsa-miR-548aj-3p
- hsa-miR-548am-3p
- hsa-miR-548aq-3p
- hsa-miR-548ar-3p
- hsa-miR-548az-3p
- hsa-miR-548e-3p
- hsa-miR-548f-3p
- hsa-miR-548j-3p
- hsa-miR-548x-3p
- hsa-miR-552-3p
- hsa-miR-5571-5p
- hsa-miR-5582-3p
- hsa-miR-580-5p
- hsa-miR-605-5p
- hsa-miR-612
- hsa-miR-616-5p
- hsa-miR-619-5p
- hsa-miR-629-3p
- hsa-miR-6506-5p
- hsa-miR-6509-3p
- hsa-miR-6513-5p
- hsa-miR-6514-3p
- hsa-miR-654-3p
- hsa-miR-660-3p
- hsa-miR-6727-3p
- hsa-miR-6732-5p
- hsa-miR-6741-3p
- hsa-miR-6742-3p
- hsa-miR-6747-3p
- hsa-miR-6758-5p
- hsa-miR-6777-3p
- hsa-miR-6778-3p
- hsa-miR-6783-3p
- hsa-miR-6791-3p
- hsa-miR-6811-3p
- hsa-miR-6814-5p
- hsa-miR-6829-3p
- hsa-miR-6832-5p
- hsa-miR-6836-3p
- hsa-miR-6852-5p
- hsa-miR-6856-5p
- hsa-miR-6860
- hsa-miR-6867-3p
- hsa-miR-6890-3p
- hsa-miR-7113-3p
- hsa-miR-7153-3p
- hsa-miR-7159-5p
- hsa-miR-7977
- hsa-miR-877-3p
- hsa-miR-887-5p
- hsa-miR-939-3p
- hsa-miR-942-5p

microRNA set: GJD3
